Organism: Homo sapiens
Source: ChEA3, ARCHS4 co-expression library
Content: the 300 genes whose expression follows the factor's most closely across public RNA-seq samples

Co-expressed genes (300):
ATN1, TNRC18, LRP5, NCOR2, PRRC2A, SLC2A4RG, SCRIB, PRR12, CIC, ZMIZ2, FBRSL1, PTPRF, BAG6, ERF, SCAF1, BCAM, SREBF1, AGRN, INTS1, PTPN23, HNRNPUL1, PLXNB2, NHSL3, EPN1, PCNX3,
CEP170B, PRKCSH, PAK4, EPS8L2, ATXN2L, HCFC1, RAI1, CPSF1, NACC1, ZNF865, BCL9L, INPPL1, ACTN4, CAMSAP3, SYMPK, FBRS, DVL3, SIX5, KMT2B, PPDPF, SACK1H, NFIC, ARFGAP1, ZNF512B, RRBP1,
SF3A2, SREBF2, U2AF2, LAMA5, TMEM63B, LSR, BCAR1, SEC16A, CAPN15, WIZ, TAOK2, FBXL19, CDC42EP1, REPIN1, CNOT12, MTA1, SRRM2, STRN4, FASN, SRCAP, ZDHHC8, CASKIN2, TRAF7, PLXNB1, PIK3R2,
TMEM259, SORBS3, SLC4A2, REXO1, VWA1, MLLT1, MED25, NECTIN2, CHERP, CLUH, AKT1, AKT1S1, ZNF598, CARM1, ANKRD52, POM121, RAVER1, MGAT4B, ACIN1, SIPA1L3, PRRC2B, SF1, PTMS, CDC42BPG, DAB2IP,
BTBD2, TSC2, ITPR3, LZTS2, INF2, GRINA, ZC3H7B, DVL1, TESK1, LENG8, TEAD3, PPP6R1, GANAB, CDC42BPB, ZFAND3, TRIM28, PPP1R12C, ARHGDIA, MINK1, PCGF2, MOGS, AP3D1, PPP1R16A, MAZ, CACNA1H,
EIF4G1, NELFB, GLIS2, SUPT6H, CIZ1, DDR1, LTBP3, KIF12, CENPB, VAV2, MAST2, SH3GLB2, UPF1, KMT2D, CAPNS1, VARS1, GSK3A, RERE, KDM5C, ARHGAP35, SBF1, IRF2BP1, PTOV1, CSNK1D, PKD1P1,
SNRNP70, SAMD4B, PGAP6, SH3GL1, MYH14, BRPF3, DOT1L, CUL7, IRAK1, LASP1, UBA1, CNOT3, NHERF2, SETD1A, JUP, FGFRL1, GNB2, MYO1C, DNM2, PLCG1, KDELR1, LGALS3BP, SKI, HDGF, CHPF,
EPHB4, FUS, TMEM132A, MLLT6, MARK2, HNRNPL, ZNF768, PRR36, AP2A1, ARHGAP39, NUMA1, CPSF7, HYOU1, UBALD1, HSF1, SSH3, OPLAH, RBBP8NL, LARP1, ANAPC2, ILF3, TBC1D9B, P4HB, SEMA4G, GIPC1,
MGRN1, PRPF19, KLC2, TCF3, GNAS, PIEZO1, ANKRD11, NOTCH3, CLPTM1, SMG5, TMEM94, DUS1L, PKN1, SLC39A7, SLC25A10, PTK7, LMNB2, HID1, GIT1, PHRF1, OBSL1, SMARCA4, MROH1, ZNF664, CDK16,
SLC12A7, SAPCD2, ZSWIM8, PSMD3, SZRD1, ULK1, TMEM184B, ATP13A1, LSM14B, GNA11, PBX2, TRAF4, ACAP3, PLXNA1, COL27A1, NFE2L1, COL18A1, RAB1B, PTPRU, LMF2, ABL1, MAFK, MTSS2, MEX3D, PELP1,
CCDC85C, NUCB1, TM9SF4, CRACR2B, CLASRP, RECQL4, PABPN1, SEPTIN9, SRF, MAP2K2, ARHGEF16, CHMP4B, KIF1C, LRP3, ESRP2, PRKACA, ZNF787, SELENON, TMEM214, CSNK1G2, IGF2, B4GALT2, B4GALNT4, SYNGAP1, SOX12,
GBF1, POM121C, ZNF358, ZNF777, NIBAN2, PCYT2, ENTPD2, HDLBP, MIDN, PNPLA2, ATP1A1, TRIM8, ARID1A, TTYH3, TNPO2, MROH6, MBD6, RAB11B, MAP3K11, DAG1, SF3A1, CD151, NOP9, LLGL1, GOLGA2P7

Transcription factor: FOXP4 (forkhead box P4)
